Disease: Hypoplasia involving bones of the upper limbs
Species: Homo sapiens
Database: DisGeNET, all sources
UMLS: C1837406
Class: Finding

Score 0.1 to 0.3 (9):
- CHUK (component of inhibitor of nuclear factor kappa B kinase complex)
- SLC26A2 (solute carrier family 26 member 2)
- BPTF (bromodomain PHD finger transcription factor)
- FGFR3 (fibroblast growth factor receptor 3)
- PSMD12 (proteasome 26S subunit, non-ATPase 12)
- TRAPPC2 (trafficking protein particle complex subunit 2)
- DPM1 (dolichyl-phosphate mannosyltransferase subunit 1, catalytic)
- TRIP11 (thyroid hormone receptor interactor 11)
- HYLS1 (HYLS1 centriolar and ciliogenesis associated)
